GO term: regulation of lamellipodium assembly
Species: Macaca mulatta
Database: Gene Ontology annotations
Description: Any process that modulates the rate, frequency or extent of the formation of a lamellipodium, a thin sheetlike extension of the surface of a migrating cell.
Identifier: GO:0010591
Parent terms: is a regulation of plasma membrane bounded cell projection assembly; is a regulation of lamellipodium organization
Regulates: regulates lamellipodium assembly
Child terms with annotated genes: positive regulation of lamellipodium assembly (17); negative regulation of lamellipodium assembly (3)
Aspect: biological process
Evidence codes: IBA biological aspect of ancestor; IEA electronic annotation

Genes annotated directly (2):
- TWF1 (twinfilin actin binding protein 1): involved in, IBA
- TLR9 (toll like receptor 9): involved in, IBA

Genes annotated directly: involved in, IEA (5):
- CDC42 (cell division cycle 42)
- DMTN (dematin actin binding protein)
- EPHA2 (EPH receptor A2)
- FER (FER tyrosine kinase)
- WAS (WASP actin nucleation promoting factor)

Further genes annotated to more specific terms (18):
ACTR2, NCKAP1, WASF2, BRK1, WNT1, MSTN, SLIT2, PLCE1, HRG, AKIRIN1, RAC2, AVIL, FSCN1, CYFIP1, PIK3R1, ACTR3, ABI3, CARMIL2
